Kinase: KALRN (kalirin RhoGEF kinase)
Species: Homo sapiens
Database: KEA3, ARCHS4.coexp library
Content: genes co-expressed with the kinase across public RNA-seq samples

Co-expressed genes (300):
ABAT, ACSL6, ADAM11, ADAM22, ADAM23, ADCY1, ADCY2, ADD2, ADGRB3, ADGRL3, AGAP1, AJAP1, AK5, AKAP11, AKAP6, AKT3, ANK2, ANK3, ANKRD24, ANKS1B, APBA1, APBB1, APC, ARHGAP21, ARHGAP32,
ARHGEF9, ARNT2, ATCAY, ATP1A2, ATP1A3, ATP2B2, ATP2B3, ATP8A1, ATP8A2, ATP9A, ATRNL1, B3GAT1, BRSK1, BRSK2, BSN, CA11, CACNA1E, CACNA2D1, CACNA2D3, CACNB4, CACNG3, CADM2, CADM3, CADPS, CALM1,
CALM3, CAMK2A, CAMK2B, CAMK2N1, CAMKV, CCDC85A, CDK5R1, CELF3, CEND1, CHD5, CHL1, CHN1, CHST1, CLASP2, CLCN4, CLIP3, CLSTN2, CLSTN3, CLVS2, CNKSR2, CNTN1, CNTNAP1, CORO2B, CPLX2, CREG2,
CSRNP3, CTNNA2, CTNND2, DCLK1, DDN, DIRAS1, DIRAS2, DLG2, DLG4, DLGAP1, DLGAP2, DNAJC6, DNM1, DOCK3, DOK6, DYNC1I1, ELAVL3, EPB41L1, ERC2, FAIM2, FAM131B, FAT3, FRMPD4, FRRS1L, FUT9,
GABBR1, GABBR2, GABRA4, GABRG2, GAS7, GDI1, GNAO1, GPR158, GPRASP1, GRIN1, GRIN2A, GRIN2B, GRM5, GUCY1A2, HCN1, HECTD4, HECW1, HPCAL4, HSPA12A, IDS, IQSEC3, JAKMIP3, JPH4, KBTBD11, KCNA1,
KCNA2, KCNB1, KCNH1, KCNJ4, KCNJ9, KCNMA1, KCNQ2, KCNQ3, KCNS2, KCNT1, KCTD16, KIAA0513, KIAA1549L, KIDINS220, KIF1A, KIF1B, KIF21A, KIF3A, KIF3C, KIF5A, KIF5C, KNDC1, LMTK3, LONRF2, LRP1B,
LRRC7, LSAMP, LYNX1, MAGI2, MAP1A, MAP1B, MAP2, MAPK10, MAPK8IP1, MAPK8IP2, MAPRE3, MAPT, MCF2L, MEF2C, MGAT5B, MPPED1, MTURN, MYO5A, MYT1L, NALCN, NAP1L2, NAPB, NBEA, NCAM1, NCDN,
NCS1, NDRG4, NFASC, NGEF, NMNAT2, NPTXR, NRCAM, NRXN1, NRXN2, NRXN3, NSG2, NTRK3, NYAP1, OLFM1, OPCML, PACSIN1, PAK3, PCLO, PDE2A, PEG3, PEX5L, PGBD5, PGM2L1, PHF24, PHYHIP,
PI4KA, PIANP, PITPNM3, PKD1, PLCB1, PLPPR4, PLXNA4, PNMA2, PNMA8B, PPFIA2, PPFIA3, PPFIA4, PPP2R2B, PPP2R2C, PREPL, PRKAR1B, PRRT2, PSD, PSD3, PTPRD, RAB3A, RAB3C, RAB6B, RAPGEF4, RAPGEF5,
RASGRF1, RASGRF2, RBFOX1, RBFOX2, RGS7BP, RIMS1, RIMS2, RIMS3, RNF112, RPH3A, RTN1, RUFY3, RUNDC3A, SCAMP5, SCN2A, SCN2B, SCN3B, SCN8A, SEPTIN3, SEPTIN5, SGIP1, SHC3, SLC12A5, SLC17A7, SLC1A2,
SLC4A10, SLC6A17, SLC8A2, SNAP25, SNAP91, SNCB, SNPH, SPTAN1, SPTBN1, SPTBN2, SPTBN4, SRCIN1, SRRM3, ST8SIA3, STOX2, STX1B, STXBP1, STXBP5L, SULT4A1, SV2A, SV2B, SYN1, SYN2, SYNE1, SYNGR1,
SYP, SYT1, SYT11, SYT16, TAGLN3, TLN2, TMEM151B, TMEM178B, TMEM59L, TMOD2, TPPP, TRIM2, TRIM36, TTBK1, TTLL7, UNC13A, UNC13C, UNC5A, UNC80, VSNL1, WDFY3, WNK2, YWHAG, ZBTB18, ZNF365
